# Infantile hypotonia-oculomotor anomalies-hyperkinetic movements-developmental delay syndrome

Organism: Homo sapiens
Source: Orphanet rare diseases and associated genes

A rare genetic neurological disorder characterized by infantile hypotonia, congenital ophthalmic anomalies (including strabismus, esotropia, nystagmus, and central visual impairment), global developmental delay and intellectual disability, behavioral abnormalities, and movement disorder (such as dystonia, chorea, hyperkinesia, stereotypies). Mild facial dysmorphism and skeletal deformities have also been reported. EEG testing shows marked abnormalities in the absence of overt epileptic seizures.

Associated genes (1):
- SYT1 (synaptotagmin 1): disease-causing germline mutation(s), PMID:25705886 PMID:30107533

Identifier: ORPHA:522077
Parent terms: is a Rare genetic hyperkinetic movement disorder; is a Rare syndromic intellectual disability without multiple congenital anomalies/dysmorphic syndrome; is a Syndromic genetic disorder with strabismus; is a Rare hyperkinetic movement disorder; is a Syndromic disorder with strabismus
